prostate gland lateral lobe hypoplasia
Mus musculus, Mouse Genome Informatics, Mammalian Phenotype annotations of single-gene genotypes

decrease in the number of normal cells in normal arrangement in the prostate gland lateral lobe, typically resulting in decreased size

Identifier: MP:0000660
Synonyms: hypoplastic lateral prostate; hypoplastic lateral prostate lobe; lateral prostate gland hypoplasia; lateral prostate hypoplasia; LP hypoplasia
Parent terms: is a abnormal prostate gland dorsolateral lobe morphology

Genes whose perturbation gives this phenotype (1):
- Nkx3-1 (NK3 homeobox 1): Nkx3-1<tm1Siz>/Nkx3-1<tm1Siz> PMID:11002344
